C-type lectin domain family 4 member C (CLEC4C)
Therapeutic Target Database, clinical trial target

Gene: CLEC4C
Synonyms: Blood dendritic cell antigen 2; BDCA-2; C-type lectin superfamily member 7; Dendritic lectin; CD303
Function: Lectin-type cell surface receptor which may play a role in antigen capturing by dendritic cells (PubMed:11748283, PubMed:21880719, PubMed:25995448). Specifically recognizes non-sialylated galactose-terminated biantennary glycans containing the trisaccharide epitope Gal(beta1-3/4)GlcNAc(beta1-2)Man (PubMed:21880719, PubMed:25995448). Binds to serum IgG (PubMed:25995448). Efficiently targets ligand into antigen-processing and peptide-loading compartments for presentation to T-cells (PubMed:11748283). May mediate potent inhibition of induction of IFN-alpha/beta expression in plasmacytoid dendritic cells (PubMed:11748283, PubMed:21880719). May act as a signaling receptor that activates protein-tyrosine kinases and mobilizes intracellular calcium (PubMed:11748283). {ECO:0000269|PubMed:11748283, ECO:0000269|PubMed:21880719, ECO:0000269|PubMed:25995448}.

Drugs by highest clinical status
Phase 3: Litifilimab
